# PMC6503873-aging-11-101904-s002.xlsx-Y Vs O ECC-Common Up-regulated

Organism: Homo sapiens
Source: Enrichr library Rummagene signatures
Set type: gene sets mined from supplementary tables of open-access papers
Resource: https://rummagene.com/

Labelled up (376):
AAK1, ABCE1, ABHD2, ABI1, ABRA, ACOT9, ACSL3, ACTC1, ACTN1, ADAMTS1, ADM, AEN, AKIRIN2, ALDH1A3, ALPK3, AMD1, AMPD3, ANGPT2, ANGPTL2, ANKRD1, ANKRD37, ANXA2, ANXA2P2, ARHGAP17, ARID5A,
ARID5B, ARMCX1, ARPP19, ARRDC4, ARVCF, ASB5, ATF1, ATF3, ATG14, ATP11B, ATP13A3, ATP1A1, ATP2B1, AUTS2, AZIN1, BACH1, BACH2, BAG3, BCAR1, BCL9, BLOC1S6, BMAL1, BMP2K, BMPR1A, BYSL,
BZW1, CCN1, CCSER2, CD44, CD68, CDC37L1, CDK4, CDKN1A, CEMIP2, CENPN, CEP170B, CERS6, CHD2, CHST15, CHST3, CITED2, CLCN5, CLIP1, CNOT12, COA7, COLQ, COQ10B, CORO1C, CPEB4, CRIM1,
CRY1, CRYAB, CSNK1A1, CSPG4, CSRNP1, CSRP3, CTNNAL1, CYLD, DAPK3, DDX21, DGKD, DHX33, DIAPH1, DIMT1, DLG5, DNAJA1, DNAJA4, DNAJB4, DNAJB5, DNMBP, DOT1L, DUSP10, DUSP14, DUSP16, DUSP8,
DYNLT1, DYNLT3, DYRK1A, E2F3, EAF1, EDARADD, EEIG1, EGLN3, EGR1, EIF2AK3, EIF4E, EIF4G2, ENAH, ENDOD1, ERO1A, ERRFI1, ETS2, ETV5, FAM110B, FBXW7, FGFR1, FLNC, FNDC3B, FNIP1, FNIP2,
FOS, FRMD3, FUBP1, FYTTD1, GABARAPL1, GABARAPL3, GABPB1, GADD45A, GADD45B, GAREM1, GATAD2A, GNL3, GPSM2, GSDME, HBEGF, HDAC9, HEY1, HEYL, HHATL, HNRNPAB, HNRNPU, HOMER2, HSPA1A, HSPA1B, HSPA1L,
HSPA5, HSPB1, HSPB7, HSPB8, IER3, IFRD1, IL12RB2, IL1R1, IL6R, IPMK, IRS2, ITGAV, ITIH4, JAK2, JMJD1C, JUNB, JUND, KCNQ4, KIAA1671, KIF21A, KLF5, KLF6, KLHL29, KLHL34, KLHL40,
KPNA1, KPNA2, LAMC1, LIMS1, LMCD1, LONRF3, LOXL2, LPGAT1, LRRC8B, MAFF, MAFK, MAP2K3, MAP3K14, MAPRE1, MARS2, MAST2, MAST4, MAT2A, METRNL, METTL1, MIDN, MIEF2, MSN, MUSTN1, MXD1,
MYH9, MYOG, NAA15, NANP, NEDD4, NEXN, NFIL3, NFKB2, NKX3-1, NNMT, NOB1, NOCT, NOP16, NOP2, NOP58, NR4A3, NRAP, NT5DC3, NUDT4, OSBPL8, OSBPL9, OSMR, OTUD1, P4HA1, PANX1,
PCGF5, PDE4D, PI4KB, PIM1, PKIG, PLAU, PLEKHO1, PLK2, PLPP1, PNO1, PNPLA8, POLR1C, PPARGC1A, PPP1R27, PPP2CA, PPP2CB, PPP2R1B, PPP2R5A, PPRC1, PPTC7, PRDM2, PRKAG2, PRKG1, PRNP, PSMD12,
PTPN1, PUM3, PVR, RAB15, RAB21, RALGAPA1, RANBP2, RARA, RASSF5, RASSF8, RBM12, RBM15, RBM20, RCAN1, RCC2, RCL1, RELL1, RELT, RICTOR, RIMKLB, RND3, RNF115, RNF149, RNF34, RRAD,
RRAS2, RRP12, RUBCN, RUSC2, SAMD4A, SAT1, SCN3B, SDC4, SDCBP, SEC61A1, SELENOI, SERTAD1, SGK1, SGMS2, SH2B3, SHB, SIK1, SIK2, SIK3, SIRT1, SLC17A5, SLC22A5, SLC25A5, SLC36A1, SLC3A2,
SLC66A1, SLC7A1, SLCO5A1, SLMAP, SMC5, SMG1, SNN, SOCS6, SOCS7, SORT1, SOX4, SPAG9, SPEN, SPTSSA, SRPK2, SRSF10, SRSF8, SRXN1, STARD8, STK17B, STRN, STX3, SUSD6, SYNJ2, SYNPO2,
TBL2, TBX3, TFPI, TGFB2, THBD, THOC6, TIMP1, TLE4, TMEM38B, TNFAIP3, TNFRSF12A, TNFRSF1B, TP53, TP53BP2, TP53INP2, TPM4, TRAFD1, TRIM38, TRIM55, TSC22D2, TUBA1C, UBA2, UBR7, UCK2, UGCG,
UGDH, UPP1, USP12, USP28, USP54, VEGFA, VGLL2, VPS37A, WDFY1, WDR1, WDR3, WDR43, WEE1, WIPF3, XIRP1, XIRP2, XPR1, YWHAQ, ZBED5, ZBTB21, ZBTB43, ZC3H12A, ZNF207, ZNF385B, ZNF462,
ZNF507

Study: PMC6503873
